Curated Gene Ontology annotations of one organism
Evidence codes: IPI physical interaction; ISS sequence or structural similarity

protein binding (molecular function, GO:0005515)
- Q85449 (Outer capsid protein P8): enables, IPI with UniProtKB:O22544 PMID:17174956

host cell cytoplasm (cellular component, GO:0030430)
- Q85449: located in, ISS

host cell cytoplasmic vesicle (cellular component, GO:0044161)
- Q85449: located in, ISS

symbiont entry into host cell (biological process, GO:0046718)
- Q85449: involved in, ISS

Organism: Rice dwarf virus (isolate Akita)
